learned vocalization behavior or vocal learning (GO:0098598)
Mus musculus, miEAA, GO Annotations indirect mature

microRNAs (4):
- mmu-miR-291a-3p
- mmu-miR-294-5p
- mmu-miR-295-5p
- mmu-miR-7a-5p
